early phagosome
Homo sapiens, Gene Ontology annotations

A membrane-bounded intracellular vesicle as initially formed upon the ingestion of particulate material by phagocytosis.

Identifier: GO:0032009
Synonyms: early phagocytic vesicle
Parent terms: is a phagocytic vesicle
Child terms with annotated genes: early phagosome membrane (3)
Aspect: cellular component
Evidence codes: IDA direct assay; IEA electronic annotation; ISS sequence or structural similarity

Genes annotated directly (5):
- PLA2G5 (phospholipase A2 group V): located in, ISS
- SLC9A9 (solute carrier family 9 member A9): located in, IEA
- SNX3 (sorting nexin 3): located in, IDA PMID:23237080
- SYT11 (synaptotagmin 11): located in, ISS (part of bone marrow macrophage); ISS; IEA
- SYT7 (synaptotagmin 7): located in, ISS

Genes annotated directly: located in, ISS; IEA (7):
- APPL1 (adaptor protein, phosphotyrosine interacting with PH domain and leucine zipper 1)
- APPL2 (adaptor protein, phosphotyrosine interacting with PH domain and leucine zipper 2)
- RAB5A (RAB5A, member RAS oncogene family)
- SYK (spleen associated tyrosine kinase)
- TLR7 (toll like receptor 7)
- TLR9 (toll like receptor 9)
- UNC93B1 (unc-93B1 regulator of TLR signaling)

Further genes annotated to more specific terms (2):
- MTMR4 (myotubularin related protein 4)
- RAB31 (RAB31, member RAS oncogene family)
